autosomal dominant dyskeratosis congenita 2
Homo sapiens, Rat Genome Database disease ontology annotations

A dyskeratosis congenita that has material basis in an autosomal dominant mutation of the TERT gene on chromosome 5p15.33.

Identifier: DOID:0070016
Synonyms: DKCA2
Parent terms: is a Autosomal Dominant Dyskeratosis Congenita
Evidence codes: IAGP association of genotype and phenotype

Genes annotated directly (1):
- TERT (telomerase reverse transcriptase): IAGP from ClinVar; IAGP from OMIM; IAGP from ClinVar PMID:12629597; 38 more
